Organism: Homo sapiens
Source: Enrichr library BioPlanet 2019
Set type: genes taking part in a curated pathway
Resource: https://tripod.nih.gov/bioplanet/

Genes (124):
- AATF (apoptosis antagonizing transcription factor)
- ABR (ABR activator of RhoGEF and GTPase)
- ADAM17 (ADAM metallopeptidase domain 17)
- AKAP13 (A-kinase anchoring protein 13)
- AKT1 (AKT serine/threonine kinase 1)
- APAF1 (apoptotic peptidase activating factor 1)
- APH1A (aph-1A gamma-secretase subunit)
- APH1B (aph-1B gamma-secretase subunit)
- APP (amyloid beta precursor protein)
- ARHGAP4 (Rho GTPase activating protein 4)
- ARHGDIA (Rho GDP dissociation inhibitor alpha)
- ARHGEF1 (Rho guanine nucleotide exchange factor 1)
- ARHGEF11 (Rho guanine nucleotide exchange factor 11)
- ARHGEF12 (Rho guanine nucleotide exchange factor 12)
- ARHGEF16 (Rho guanine nucleotide exchange factor 16)
- ARHGEF17 (Rho guanine nucleotide exchange factor 17)
- ARHGEF18 (Rho/Rac guanine nucleotide exchange factor 18)
- ARHGEF2 (Rho/Rac guanine nucleotide exchange factor 2)
- ARHGEF3 (Rho guanine nucleotide exchange factor 3)
- ARHGEF4 (Rho guanine nucleotide exchange factor 4)
- ARHGEF6 (Rac/Cdc42 guanine nucleotide exchange factor 6)
- ARHGEF7 (Rho guanine nucleotide exchange factor 7)
- ARHGEF9 (Cdc42 guanine nucleotide exchange factor 9)
- BAD (BCL2 associated agonist of cell death)
- BCL2L11 (BCL2 like 11)
- BDNF (brain derived neurotrophic factor)
- BEX1 (brain expressed X-linked 1)
- BEX3 (brain expressed X-linked 3)
- BIRC2 (baculoviral IAP repeat containing 2)
- BIRC3 (baculoviral IAP repeat containing 3)
- CASP2 (caspase 2)
- CASP3 (caspase 3)
- CASP6 (caspase 6)
- CASP9 (caspase 9)
- CHUK (component of inhibitor of nuclear factor kappa B kinase complex)
- CYCS (cytochrome c, somatic)
- DIABLO (diablo IAP-binding mitochondrial protein)
- E2F1 (E2F transcription factor 1)
- ECT2 (epithelial cell transforming 2)
- FGD1 (FYVE, RhoGEF and PH domain containing 1)
- FGD2 (FYVE, RhoGEF and PH domain containing 2)
- FGD3 (FYVE, RhoGEF and PH domain containing 3)
- FGD4 (FYVE, RhoGEF and PH domain containing 4)
- FURIN (furin, paired basic amino acid cleaving enzyme)
- HDAC1 (histone deacetylase 1)
- HDAC2 (histone deacetylase 2)
- HDAC3 (histone deacetylase 3)
- IKBKB (inhibitor of nuclear factor kappa B kinase subunit beta)
- IKBKG (inhibitor of nuclear factor kappa B kinase regulatory subunit gamma)
- IRAK1 (interleukin 1 receptor associated kinase 1)
- ITGB3BP (integrin subunit beta 3 binding protein)
- ITSN1 (intersectin 1)
- KALRN (kalirin RhoGEF kinase)
- LINGO1 (leucine rich repeat and Ig domain containing 1)
- MAG (myelin associated glycoprotein)
- MAGED1 (MAGE family member D1)
- MAGEH1 (MAGE family member H1)
- MAPK10 (mitogen-activated protein kinase 10)
- MAPK8 (mitogen-activated protein kinase 8)
- MAPK9 (mitogen-activated protein kinase 9)
- MCF2 (MCF.2 cell line derived transforming sequence)
- MCF2L (MCF.2 cell line derived transforming sequence like)
- MMP3 (matrix metallopeptidase 3)
- MMP7 (matrix metallopeptidase 7)
- MYD88 (MYD88 innate immune signal transduction adaptor)
- NCSTN (nicastrin)
- NDN (necdin, MAGE family member)
- NET1 (neuroepithelial cell transforming 1)
- NFKB1 (nuclear factor kappa B subunit 1)
- NFKBIA (NFKB inhibitor alpha)
- NGEF (neuronal guanine nucleotide exchange factor)
- NGF (nerve growth factor)
- NGFR (nerve growth factor receptor)
- NSMCE3 (NSE3 component of SMC5/6 complex)
- NTF3 (neurotrophin 3)
- NTF4 (neurotrophin 4)
- NTRK1 (neurotrophic receptor tyrosine kinase 1)
- OBSCN (obscurin, cytoskeletal calmodulin and titin-interacting RhoGEF)
- OMG (oligodendrocyte myelin glycoprotein)
- PIK3CA (phosphatidylinositol-4,5-bisphosphate 3-kinase catalytic subunit alpha)
- PIK3R1 (phosphoinositide-3-kinase regulatory subunit 1)
- PLEKHG2 (pleckstrin homology and RhoGEF domain containing G2)
- PLEKHG5 (pleckstrin homology and RhoGEF domain containing G5)
- PLG (plasminogen)
- PRDM4 (PR/SET domain 4)
- PREX1 (phosphatidylinositol-3,4,5-trisphosphate dependent Rac exchange factor 1)
- PRKACB (protein kinase cAMP-activated catalytic subunit beta)
- PRKCI (protein kinase C iota)
- PRKCZ (protein kinase C zeta)
- PSEN1 (presenilin 1)
- PSEN2 (presenilin 2)
- PSENEN (presenilin enhancer, gamma-secretase subunit)
- RAC1 (Rac family small GTPase 1)
- RASGRF1 (Ras protein specific guanine nucleotide releasing factor 1)
- RASGRF2 (Ras protein specific guanine nucleotide releasing factor 2)
- RELA (RELA proto-oncogene, NF-kB subunit)
- RHOA (ras homolog family member A)
- RHOB (ras homolog family member B)
- RHOC (ras homolog family member C)
- RIPK2 (receptor interacting serine/threonine kinase 2)
- RPS27A (ribosomal protein S27a)
- RTN4 (reticulon 4)
- RTN4R (reticulon 4 receptor)
- SHC1 (SHC adaptor protein 1)
- SMPD2 (sphingomyelin phosphodiesterase 2)
- SORCS3 (sortilin related VPS10 domain containing receptor 3)
- SORT1 (sortilin 1)
- SOS1 (SOS Ras/Rac guanine nucleotide exchange factor 1)
- SOS2 (SOS Ras/Rho guanine nucleotide exchange factor 2)
- SQSTM1 (sequestosome 1)
- TIAM1 (TIAM Rac1 associated GEF 1)
- TIAM2 (TIAM Rac1 associated GEF 2)
- TP53 (tumor protein p53)
- TRAF6 (TNF receptor associated factor 6)
- TRIO (trio Rho guanine nucleotide exchange factor)
- UBA52 (ubiquitin A-52 residue ribosomal protein fusion product 1)
- UBB (ubiquitin B)
- UBC (ubiquitin C)
- VAV1 (vav guanine nucleotide exchange factor 1)
- VAV2 (vav guanine nucleotide exchange factor 2)
- VAV3 (vav guanine nucleotide exchange factor 3)
- XIAP (X-linked inhibitor of apoptosis)
- YWHAE (tyrosine 3-monooxygenase/tryptophan 5-monooxygenase activation protein epsilon)
- ZNF274 (zinc finger protein 274)

Gene list: p75 neurotrophin receptor-mediated signaling
